# FKBP9P1

Organism: Homo sapiens
Source: miEAA, miRTarBase mature

microRNAs (1):
hsa-miR-26b-5p
